calcium ion binding (GO:0005509)
Caenorhabditis elegans, WormEnrichr library GO Molecular Function GeneRIF Predicted zscore

Set type: genes predicted for the term from their co-expression with genes already linked to it

Genes (200):
ncx-2, lev-10, ccb-1, jph-1, egl-2, tag-180, jip-1, lim-9, ceh-18, T23F2.2, inx-1, olrn-1, twk-43, T28D6.4, unc-41, unc-58, nssp-70, ilcr-1, dyn-1, gfrl-1, unc-82, twk-17, atln-2, mgl-2, dlk-1,
ZK265.7, amt-3, rab-3, F21D12.3, glc-3, nep-11, tyra-3, twk-2, ptp-1, egl-19, lgc-39, unc-49, rimb-1, egl-8, T12A7.2, avr-14, eat-4, tbc-16, klu-1, glr-5, F20D6.8, spv-1, trp-1, F54G2.1, snt-4,
pef-1, ace-2, kin-36, H01G02.3, unc-77, ZC581.9, gar-2, frm-8, snt-1, pll-1, F28E10.1, clip-1, nep-21, nfki-1, mgl-3, rhgf-1, frm-3, H10E21.5, C26D10.6, unc-13, unc-1, jnk-1, tax-6, nlp-14, trk-1,
nrx-1, slo-1, DH11.5, mef-2, ist-1, gbb-2, rpy-1, slo-2, nep-2, unc-7, lin-2, pitp-1, mpz-1, ptl-1, sol-1, dop-2, hda-4, dmsr-8, unc-10, unc-31, unc-2, dgk-1, lfi-1, feh-1, T28D6.5,
arcp-1, ckr-2, tpa-1, kin-1, unc-64, che-12, unc-79, Y54G2A.26, myo-6, unc-53, syd-1, nep-26, mec-1, dgk-5, trp-2, marc-5, pde-4, pghm-1, dmsr-1, zfh-2, klp-4, cal-4, hif-1, C34F6.10, unc-16,
cdka-1, K05F1.6, aex-3, nhr-1, dyc-1, nhr-88, kcnl-1, twk-8, unc-18, F10E7.9, sem-4, ida-1, W05H12.1, unc-103, lin-14, abts-3, exp-2, unc-9, unc-68, cccp-1, gpcp-1, camt-1, plc-1, F32B5.7, nlg-1,
tmc-1, saeg-1, unc-104, dop-5, madd-4, daf-5, seb-3, unc-80, tom-1, pdfr-1, nrsn-1, ptp-3, T13H5.1, qui-1, cest-19, cab-1, rbf-1, acy-1, kin-2, gpa-7, sad-1, gbb-1, xbx-5, sipa-1, unc-43,
unc-73, egl-10, dgk-3, ncx-4, kin-29, clh-2, cha-1, lgc-50, mfsd-6, unc-14, H11E01.3, gar-1, nca-2, lec-3, cpna-5, kcc-2, rgs-6, unc-36, aat-5, cca-1, bug-1, pde-1, cla-1, shl-1, scd-2
